# MED17

Organism: Homo sapiens
Source: miEAA, miRTarBase mature

microRNAs (67):
- hsa-miR-302e
- hsa-miR-6499-3p
- hsa-miR-4729
- hsa-miR-4284
- hsa-miR-6516-5p
- hsa-miR-3612
- hsa-miR-3609
- hsa-miR-24-3p
- hsa-miR-526b-3p
- hsa-miR-4796-3p
- hsa-miR-2467-3p
- hsa-miR-520b-3p
- hsa-miR-377-5p
- hsa-miR-5696
- hsa-miR-3929
- hsa-miR-302a-3p
- hsa-miR-106a-5p
- hsa-miR-1827
- hsa-miR-520c-3p
- hsa-miR-20a-5p
- hsa-miR-6086
- hsa-miR-372-3p
- hsa-miR-373-3p
- hsa-miR-650
- hsa-miR-1910-3p
- hsa-miR-106b-5p
- hsa-miR-4695-5p
- hsa-miR-6862-5p
- hsa-miR-20b-5p
- hsa-miR-4253
- hsa-miR-510-3p
- hsa-miR-612
- hsa-miR-340-5p
- hsa-miR-93-5p
- hsa-miR-1285-3p
- hsa-miR-302c-3p
- hsa-miR-6807-5p
- hsa-miR-3187-5p
- hsa-miR-5787
- hsa-miR-488-3p
- hsa-miR-3622b-5p
- hsa-miR-5590-3p
- hsa-miR-17-5p
- hsa-miR-185-5p
- hsa-miR-6511a-5p
- hsa-miR-142-5p
- hsa-miR-302d-3p
- hsa-miR-500a-5p
- hsa-miR-616-3p
- hsa-miR-5189-5p
- hsa-miR-3945
- hsa-miR-4478
- hsa-miR-5692a
- hsa-miR-4505
- hsa-miR-548ah-5p
- hsa-miR-455-3p
- hsa-miR-302b-3p
- hsa-miR-519d-3p
- hsa-miR-512-3p
- hsa-miR-6500-3p
- hsa-miR-6840-3p
- hsa-miR-6860
- hsa-miR-520d-3p
- hsa-miR-520a-3p
- hsa-miR-665
- hsa-miR-4257
- hsa-miR-520e-3p
